Organism: Homo sapiens
Source: Harmonizome dataset HMDB Metabolites of Enzymes
Set type: metabolite
Association: protein-metabolite associations by manual literature curation
Measurement: association by literature curation

Genes (34):
- CPT2 (carnitine palmitoyltransferase 2)
- SLC27A1 (solute carrier family 27 member 1)
- CD36 (CD36 molecule (CD36 blood group))
- CES1 (carboxylesterase 1)
- MTTP (microsomal triglyceride transfer protein)
- CETP (cholesteryl ester transfer protein)
- CPT1A (carnitine palmitoyltransferase 1A)
- MOGAT3 (monoacylglycerol O-acyltransferase 3)
- APOE (apolipoprotein E)
- APOA1 (apolipoprotein A1)
- APOB (apolipoprotein B)
- LIPG (lipase G, endothelial type)
- DGAT2 (diacylglycerol O-acyltransferase 2)
- PNLIP (pancreatic lipase)
- PNPLA4 (patatin like domain 4, phospholipase and triacylglycerol lipase)
- MOGAT1 (monoacylglycerol O-acyltransferase 1)
- PNLIPRP2 (pancreatic lipase related protein 2 (gene/pseudogene))
- LPL (lipoprotein lipase)
- MGLL (monoglyceride lipase)
- LIPA (lipase A, lysosomal acid type)
- PNPLA3 (patatin like domain 3, 1-acylglycerol-3-phosphate O-acyltransferase)
- CEL (carboxyl ester lipase)
- APOA4 (apolipoprotein A4)
- PNLIPRP1 (pancreatic lipase related protein 1)
- DGAT1 (diacylglycerol O-acyltransferase 1)
- LIPF (lipase F, gastric type)
- P4HB (prolyl 4-hydroxylase subunit beta)
- MOGAT2 (monoacylglycerol O-acyltransferase 2)
- PLB1 (phospholipase B1)
- APOA5 (apolipoprotein A5)
- LIPC (lipase C, hepatic type)
- LIPE (lipase E, hormone sensitive type)
- CPT1B (carnitine palmitoyltransferase 1B)
- APOC3 (apolipoprotein C3)

Gene set: TG(20:3(5Z,8Z,11Z)/20:0/18:4(6Z,9Z,12Z,15Z))
Link: http://www.hmdb.ca/metabolites/HMDB50953
